# long meiosis I spindle

Organism: Schizosaccharomyces pombe
Source: PomBase single-locus phenotype annotations

A physical cellular phenotype in which the meiotic spindle is longer than normal during meiosis I.

Genes whose perturbation gives this phenotype (1):
- klp5 (kinesin-8 family plus-end directed microtubule motor Klp5): klp5delta (deletion, microscopy) PMID:34346498

Identifier: FYPO:0007847
Synonyms: elongated meiosis I spindle; long spindle during first meiotic nuclear division; long spindle during meiosis I
Parent terms: is a long meiotic spindle
